Relations of Saccharomyces cerevisiae LSM3 in curated interaction databases, through Pathway Commons

LSM3 interacts with CCR4 (IntAct/BioGRID) [PMID 18467557]; DCP1 (BioGRID) [PMID 10761922]; DCP2 (IntAct/BioGRID) [PMID 16554755, 18467557]; DEF1 (IntAct/BioGRID) [PMID 18467557]; EDC3 (IntAct/BioGRID) [PMID 16554755]; LRG1 (IntAct/BioGRID) [PMID 10900456]; LSM1 (IntAct/BioGRID) [PMID 10428970, 10747033, 10900456, 11805826, 14759368, 16429126 and 8 more]; LSM2 (IntAct/BioGRID) [PMID 10428970, 10747033, 10900456, 16429126, 16554755, 18329667 and 7 more]; LSM4 (IntAct/BioGRID) [PMID 10428970, 10747033, 16429126, 16554755, 18467557, 18719252 and 4 more]; LSM5 (IntAct/BioGRID) [PMID 10428970, 10747033, 10900456, 16554755, 18329667, 18719252 and 4 more]; LSM6 (IntAct/BioGRID) [PMID 10428970, 10747033, 10900456, 14759368, 16554755, 18329667 and 4 more]; LSM7 (IntAct/BioGRID) [PMID 10428970, 10747033, 10900456, 16554755, 18029398, 18719252 and 4 more]; LSM8 (IntAct/BioGRID) [PMID 10428970, 10747033, 10900456, 16554755, 18719252, 19740761 and 2 more]; NAB2 (BioGRID) [PMID 19840948]; PAB1 (IntAct) [PMID 16429126]; PGK1 (BioGRID) [PMID 17513695]; PRP19 (BioGRID) [PMID 11804584]; RAD18 (IntAct/BioGRID) [PMID 10900456]; RPS3 (IntAct) [PMID 16429126]; SLF1 (BioGRID) [PMID 22271760]; SNU13 (IntAct) [PMID 26829225]; SSA1 (IntAct) [PMID 19536198]; SSA2 (IntAct) [PMID 16429126, 19536198]; XRN1 (IntAct/BioGRID) [PMID 10747033, 14759368, 16429126, 16554755, 19740761].
LSM3 is in a complex with LSM1 (IntAct) [PMID 14681455, 17513695, 19279404, 23392247, 24139796]; LSM2 (IntAct) [PMID 10369684, 11804584, 14681455, 15075370, 17513695, 19279404 and 4 more]; LSM4 (IntAct) [PMID 10369684, 11804584, 14681455, 15075370, 17513695, 19279404 and 4 more]; LSM5 (IntAct) [PMID 10369684, 11804584, 14681455, 15075370, 17513695, 19279404 and 4 more]; LSM6 (IntAct) [PMID 10369684, 11804584, 14681455, 15075370, 17513695, 19279404 and 4 more]; LSM7 (IntAct) [PMID 10369684, 11804584, 14681455, 15075370, 17513695, 19279404 and 4 more]; LSM8 (IntAct) [PMID 10369684, 11804584, 14681455, 19941820, 22762203, 23392247]; SNU13 (IntAct) [PMID 11804584, 14681455, 19941820, 22762203].